Organism: Canis lupus familiaris
Source: Gene Ontology annotations
Aspect: molecular function
Evidence codes: IBA biological aspect of ancestor; IEA electronic annotation

Genes annotated directly (1):
- SLC13A1 (solute carrier family 13 member 1): enables, IBA; IEA

GO term: sodium:sulfate symporter activity
Enables the transfer of a solute or solutes from one side of a membrane to the other according to the reaction: sulfate(out) + Na+(out) = sulfate(in) + Na+(in).
Identifier: GO:0015382
Synonyms: sodium:sulphate symporter activity
Parent terms: is a secondary active sulfate transmembrane transporter activity; is a solute:sodium symporter activity
